Organism: Homo sapiens
Source: Harmonizome dataset TISSUES Text-mining Tissue Protein Expression Evidence Scores
Set type: tissue
Association: protein-tissue associations from automated text-mining of biomedical literature
Measurement: association by text-mining

Genes (1001):
TP53 EGFR AKT1 PTEN CASP3 MMP2 BAX PRKDC TNFSF10 PROM1 MET CDKN1A MTOR STAT3 BCL2L1 BIRC5 MIR21 CCND1 ANXA5 MMP9 MGMT JUN CASP9 VEGFA HIF1A
TACR1 PLAU H2AX CASP8 IL1B TOP1 DNMT3B LRRC4 CHEK1 DIABLO HGF TGFB2 CDK2 TNF CDK4 NES ATM TP53TG5 RAC3 RAC1 PARP1 FN1 CORO1C FGF2 TAC1
PTN CDKN2A FASLG BECN1 IDH1 TGFB1 CRYAB COX8A PTPN11 SRC MDM2 TNC LGI1 E2F4 IL6 GFAP TERT TNS1 IL13 XIAP CDK6 CTSB ZNF320 ABCG2 CDKN1B
EGR1 NFKBIA HSP90AA1 SOX2 SEMA6B MIR221 ATG5 TMEM14A FPR1 FGFR1 PTPRD PTPN12 SARS1 ATP10B TIMP2 PDGFRB FBXO17 HDAC9 SLC6A1 TNFRSF10B FRMD5 NMBR CD44 WNT2 MIR184
PTPRZ1 PDCD4 BFAR CXCL8 ABCB1 PEA15 RAD51 COL16A1 MMP14 ATF5 PDGFB CDC25C GTF3C5 CASP7 RSL1D1 MAPK3 MIR137 FLT1 IGF1R ABCC3 LRIG1 RPS6KB1 PIK3CA BCAR1 SPHK1
RFX1 TIMP1 CCNB1 BCL2 WEE1 LRIG2 ITGAV GPR132 GJA1 MIR145 CEP350 LRIG3 PFDN1 ING4 PRKD2 TFPI2 CDC42 MBTPS1 CA9 RIOK2 CTSS SMUG1 HPD PCDH18 TMEM183A
CHI3L2 ST8SIA3 RIOK1 JAK2 STAT1 IFNA1 SEBOX NOP53 IDO1 MIR222 SPARC SFN ADGRB1 CUL9 PI15 AIFM1 NDRG1 SP1 APAF1 MAPK8 LRRFIP1 LDLR NRP1 DNTT RECK
PTGS2 ADAM17 NOTCH1 LGALS1 SERPINE2 CTSL BAD BCL2L11 FOSB BIRC2 SYF2 MDK FOCAD DAO ZHX2 MAP4 CARD6 IFNB1 PLXNA1 HRAS RHOB MIR17 FOSL1 SKP2 LAMA4
MMP1 GDNF PPP6R1 THBS1 GSK3B SEC23IP TACC3 TSPO PLG XRCC2 SRSF1 BIRC3 CDCA7L ANXA2 ULK1 ATG7 TXLNA CSTB ERBB2 CEP162 ARF4 MAP2 MUC5B PCNA COL18A1
PIK3CB CCRL2 BACE1 NGF FOS CCN1 ATP23 CAV1 ULK3 PTBP1 EEF2K CCNK H3-7 TAT GLB1 CXCR4 H3-3B H3-3A VCL WWOX ING1 SQSTM1 MAPT MCRIP2 NEDD9
RB1 ST6GAL1 KLF8 MIR10B ANGPT2 ICAM1 BCL2L12 HNRNPK PLK1 TNFRSF10C IL1A TIGAR ST6GAL2 MINPP1 HSPA4 RBL2 SGPP2 GRPR MMP7 RHBDD1 AKT3 TACR3 IGF1 PPP1R13L CDK1
TEN1 ABCC1 PTPRB ANKHD1 GYPC SEMA3B ALKBH2 EFNA1 XRCC6 LIN54 IL13RA2 IFIT1 PLEKHA1 GSTA4 GABRA1 GRP COQ8A IGHV3-30 S1PR2 LAMP1 RAP1B MAGED4B MAGED4 AQP4 CXCL12
ASIC1 CD4 NMB GDF15 CASP6 ADARB2 AEBP1 MT2A HRH1 IFIT2 DOCK9 PCBP2 GADD45A SLC2A1 FGF1 ETS1 AXL PTPN4 BUB1 CDH2 PPARA ATF3 NANOG EIF2AK3 GSTA3
MAP3K2 ADM CKB TGIF2LX PPARG GSTA2 NTN4 FHL3 PSMG1 CARD17P BLZF1 GSTA1 PRMT1 MTDH SPAG1 KDR BRDT EIF4EBP1 CXADR PRNP CARMIL1 PPP1R15A ADAM10 UGCG TFRC
KIF11 STIP1 ERRFI1 CSF2 PLD2 JAK1 NOTCH2NLA ADAM23 IL2 NOTCH2 DDX5 FURIN MMP3 DUSP11 MAP1LC3B CCL2 ARF6 ECT2 EAPP CDK20 ANXA7 NOX4 SLC7A4 GLI1 PDGFA
VASN HJURP PLK2 SEMA3G PSEN1 MXI1 BBS1 CCR5 MAPK9 XRCC5 WNK2 IGFBP7 AKT2 SHC3 VBP1 YEATS4 NF2 FADD EPHB2 CDK7 MIR95 ABL2 DNASE1L3 TYRO3 TNFRSF19
MT1E ERN1 ALK RAMP3 SSBP3 FSCN2 TNFRSF12A FABP7 PPP6R3 ATF4 HMOX1 MX2 CAT BNIP3L GALC SLC12A7 CRK TCFL5 ILK LYN SH3GL2 IL4 FAP KIF23 SEMA3A
BMI1 ATAD3A IGFBP5 EPHA2 MIR19A HLA-E DUSP5 ADAM12 SCO2 DEDD TAP1 FYN F3 SCN3B SPOCK3 FGFR2 NT5E PDCD5 HK2 SMC4 HBA1 SOD2 NSMAF PRMT2 HOXD10
NELFB CTPS2 MGAT3 BUB1B IGFBP3 GNA12 GAL3ST1 P4HA2 OSM HLA-G ESRRG HBA2 DAP3 MRPS7 COX6A1 RAMP2 PARP2 LGALS8 NUCLEOLIN SIRPA NUTM1 DECR1 SYNJ2 ITGB1 GAPDH
SYNM PLCG1 PHLPP1 PRKCH HMGB1 UPRT CNR1 CHI3L1 NDRG2 ITGA11 TMSB10 BCAN HGFAC RNF138 PLEK NTN1 CARD10 CSNK2A2 SLC12A6 DOCK7 EFL1 ERCC1 ASPM HLA-B PSMC1
SLC26A11 BLOC1S2 PFKFB3 S1PR1 ADAM28 RET HSPA8 FNTA DOHH AURKA GUCY1A1 ATF1 FGFR3 SIM2 CCNE1 CALM2 CALM3 SPAST FNDC3B CALM1 ECHS1 SERPINE1 SOX14 PIK3C3 GRIA4
VAV3 CHSY1 GRB2 ARHGAP21 GPR162 DHFR TYMP CILK1 STYK1 PDGFRA MAPK14 DOCK1 RSU1 CSPG4 MPG ELN ROCK1P1 RMDN3 GPNMB GFPT2 EIF3M HIC1 LIG4 MED13 USF2
NDUFV2 SCGB1D1 CDH11 PDE4A CAPRIN1 HIF1AN MXD1 TXN MSI2 AURKB SLC16A3 CDH1 PML SEPHS1 CEMIP TET3 OLIG2 ADAMTS4 IFNG REL EMC10 KIF5B S100A11 ADARB1 MMP16
GUCY1B1 PHLPP2 RAP2B RAB1B SAR1A ARF3 MMP24 NUMA1 MCL1 RAD50 SC5D ADGRE2 CD177 PDE4DIP MMP21 SEMA3D HELZ TNIP1 CYP4F22 ITGB5 MMP28 COL14A1 MBD1 HOXC11 SLC44A1
VCAN ALOX5 PITX1 SFRP4 AZU1 NT5C2 EPHA5 SAA4 MGAT5 NOB1 UNC5A UPP1 CPT1C METTL13 RNF2 HOXC6 IFNA2 PDE4C ZEB1 SLC29A2 ALOX12 ADORA3 USH2A RASL10A ST8SIA1
DYNC1LI1 F11R LIN7A ARPP19 CAST CD109 CD3D L1CAM CBX7 GNAS MIR130B IL1RN RECQL ARHGDIA B4GALT3 B4GALT2 SEMA3E SLC29A1 UBE4A MKNK2 SMPD2 CH25H ABCB5 ERO1A RPS6
HMGCS1 ERAP2 PLEKHF1 SLC44A2 CALU PMEPA1 AGRP PSMB4 C5AR1 GHRH GPR183 PHYH DCK CASP2 MAGEC1 API5 GPR39 DDB2 ADK ICAM2 NKD2 SCNN1D USP18 GPR15 FKBP14
SPANXD MXD4 CUL5 RPL19 FUS MMP19 C1S MIR10A SETDB1 MMP20 CDKN2D HSF2 PNP ZSWIM5 EEF2 RGS16 DGKZ DHCR7 ROS1 PIK3R1 CBL XBP1 CAPN2 AGBL2 BAK1
NTRK1 TUB NPC2 PCNT SMAD3 ADAM19 TUBG2 NGB DNAJA1 NPC1L1 EIF2S1 FGF9 CTSA CACNG4 DKK1 UCK2 CCN3 F10 MARK4 HCN2 PARP3 ZFX PPIB HSPA14 AIRE
PSMD1 PRKN MMP25 SMAD2 BIRC7 HEPACAM ASIC2 FDPS NACA3P ENC1 FANCC LTA BDKRB1 NPC1 ADAR TXNL1 MYBL2 TACR2 TPGS2 PHF3 XPC PIN1 EP400 BOC CADM3
CDK2AP1 SIN3B CXCL3 BDKRB2 A4GALT RAPGEF3 TYR LAP3 ADAM9 PBXIP1 NDUFA13 NACA PRDX3 STAG2 SEPTIN3 ADGRB3 ASH2L FANCA CDKN2B HAAO SCNN1G C3AR1 PDCL2 P2RY14 LIN9
GCSH TRRAP CDK9 TCF12 MMP11 ZFY IFT122 CD79A TP53INP1 TK1 SLC38A5 ARF5 NTN3 PDE4B DCTN2 MIRLET7D LGI2 RUVBL2 PPIF RFXANK RGS3 CNTF MGAM KLK15 SCNN1A
CSNK2B F5 FANCD2 HEXIM1 FOXO1 PTGDS PTPRG MTR MORF4 ANKRD2 SPARCL1 ST3GAL3 STC2 ADGRB2 ICA1 GSR GUSB SMC1A FEZ1 S100A6 DAGLA C1R CYP2C8 HDAC4 FSCN3
SEPTIN7 MIR25 ENPEP MMP12 FGFR4 MIER1 RHAG TFAP2B BMF CCNDBP1 C1QB SERPINA3 CYP4A11 ABCC4 NHERF1 SLC7A5 HMCN1 PDZD4 TPMT PLA2G6 PA2G4 SEMA3F MARK3 CIITA TNFSF8
RRM1 NRXN3 CD58 MCM3 CXCL10 SAA2 TCF7L1 LAMC1 PPT1 LRP1B PFKFB2 MT1F AURKC IGF2 LGI4 ADORA2B SCD HMMR HPGD MCM8 HSF1 LINS1 NKD1 LSP1 CEBPB
CCNH GRIN3B MYC DDX21 RAN KYNU SPATA21 SAMD9 MPIG6B LRPAP1 HIPK3 CUL4A MIR214 DEK ADAM22 FZD9 HNRNPC PSMA5 MTA2 DLAT IL1RAP PIKFYVE STARD6 NAV3 KMO
CBR3 KHSRP AASDHPPT STAT5B KAT5 FEN1 PTBP2 INSM1 FER IGFBP4 SERPIND1 ENDOG RIGI CIDEB EEF1A1 FOXQ1 PLAUR CREB1 KLHL2 ADCY2 CCR8 MST1R HEATR6 DAAM1 MIR185
TYK2 FABP4 HBP1 LGI3 NCSTN IL33R FERMT2 MRPL12 PRPS1L1 PTPRJ EFNB3 TGS1 CBS FCN3 GLS2 BUB3 DNMT3L TUBA1A CYP27B1 YY1 SRSF5 AMOT HTR1B MCRS1 PLXNA4
MELK CYTH1 DCN RPL10 GTF2I SPP1 HDAC8 SLC16A8 IRF9 SUV39H1 CHST1 GLUD1 DNMT3A CCND3 PLA2G4A ABCC2 CCR3 SPINT1 SLC1A3 LOXL2 AHNAK UTS2 CCL13 FCN2 DLK1
MT1X SLC46A1 EDN3 CIP2A CD74 PKD1 ADGRG1 VEGFB MASP1 MLC1 PKD1P6 OXA1L FGD1 ESM1 USP2 GML NHS FERMT1 SP100 LGALS7 TNFRSF10A S100A4 AICDA SPTLC2 GSTP1
P2RX7

Gene list: glioblastoma cell
Glioblastoma is a general term for malignant forms of astrocytoma. (BRENDA Tissue and Enzyme Source Ontology, BTO_0000527)
